lipid biosynthetic process
Candida albicans SC5314, Gene Ontology annotations

The chemical reactions and pathways resulting in the formation of lipids, compounds soluble in an organic solvent but not, or sparingly, in an aqueous solvent.

Identifier: GO:0008610
Synonyms: lipid anabolism; lipid biosynthesis; lipid formation; lipid synthesis; lipogenesis
Parent terms: is a lipid metabolic process; is a biosynthetic process
Child terms with annotated genes: fatty acid biosynthetic process (27); steroid biosynthetic process (29); isoprenoid biosynthetic process (15); phospholipid biosynthetic process (86); glycolipid biosynthetic process (32); sphingolipid biosynthetic process (26); glycerolipid biosynthetic process (70); neutral lipid biosynthetic process (3)
Aspect: biological process
Evidence codes: IEA electronic annotation; NAS non-traceable author statement

Genes annotated directly (3):
- CWH8 (Cwh8p): acts upstream of or within, NAS PMID:12384344
- SCS7 (fatty acid alpha-hydroxylase): acts upstream of or within, IEA
- SUR2 (sphingosine hydroxylase): acts upstream of or within, IEA

Further genes annotated to more specific terms (161):
ACC1, ACP1, ACP12, ADH4, ADR1, ARV1, AUR1, AYR1, AYR2, BMT5, BMT6, BTS1, C3_03130C_A, CAALFM_C100100CA, CAALFM_C104280CA, CAALFM_C105160CA, CAALFM_C105980WA, CAALFM_C111620WA, CAALFM_C200790CA, CAALFM_C207410WA, CAALFM_C208690CA, CAALFM_C300470WA, CAALFM_C302690CA, CAALFM_C303760WA, CAALFM_C304350CA,
CAALFM_C305280CA, CAALFM_C305300CA, CAALFM_C401090CA, CAALFM_C404180CA, CAALFM_C407200CA, CAALFM_C503460CA, CAALFM_C505040WA, CAALFM_C505210WA, CAALFM_C600490WA, CAALFM_C601340CA, CAALFM_C601370WA, CAALFM_C701320WA, CAALFM_C703040WA, CAALFM_C703050WA, CAALFM_C704090CA, CAALFM_CR00570WA, CAALFM_CR00710CA, CAALFM_CR05140WA, CAALFM_CR06070WA, CAALFM_CR08430WA, CAALFM_CR08640CA, CAALFM_CR09110CA, CDS1, CEM1, CHO1,
CHO2, CWH43, CYB5, DAP1, DES1, DFG10, DPM1, DPM2, DPP3, EHT1, EPT1, ERG1, ERG10, ERG11, ERG12, ERG13, ERG2, ERG20, ERG24, ERG25, ERG251, ERG26, ERG27, ERG3, ERG4,
ERG5, ERG6, ERG7, ERG8, ERG9, ERI1, FAB1, FAD2, FAD3, FAS1, FAS2, FEN1, FEN12, FET3, FLO8, GPC1, GPI1, GPI13, GPI14, GPI15, GPI19, GPI2, GPI7, GUP1, GWT1,
HAL21, HAL22, HMG1, HOS1, HSX11, ICE2, IDI1, INO1, IPK2, IPT1, KCS1, KSR1, LAB5, LAC1, LAG1, LCB2, LCB4, LPT1, LRO1, MCD4, MCR1, MCT1, MIT1, MSS4, MTS1,
MUQ1, MVD, NSG2, NUS1, OLE1, OLE2, OPI1, OPI3, ORM1, PCT1, PEL1, PIKA, PIKALPHA, PIS1, PLD1, PPT2, PSD1, PSD2, PTH1, RER2, RHD1, SCT1, SCT2, SEC14, SLC1,
SLD1, SMP2, SMP3, SPT14, SPT23, SRG1, SRT1, STT4, TSC13, VPS34, YDC1
